Organism: Xenopus tropicalis
Source: Gene Ontology annotations
Aspect: biological process
Evidence codes: IBA biological aspect of ancestor; IEA electronic annotation

Genes annotated directly (5):
- LOC116408313 (protein TASOR-like): acts upstream of or within, IEA
- rtel1 (regulator of telomere elongation helicase 1): acts upstream of or within, IEA | involved in, IBA
- shld2 (shieldin complex subunit 2): involved in, IBA
- tex15 (testis expressed 15, meiosis and synapsis associated): acts upstream of or within, IEA | involved in, IBA
- znf365 (zinc finger protein 365): involved in, IBA

Further genes annotated to more specific terms (17):
- LOC100497907
- hdgfl2 (HDGF like 2)
- helb (helicase (DNA) B)
- wdr48 (WD repeat domain 48)
- fancb (FA complementation group B)
- polq (polymerase (DNA directed), theta)
- rmi2 (RecQ mediated genome instability 2)
- tp53bp1 (tumor protein p53 binding protein 1)
- parpbp (PARP1 binding protein)
- plk1 (polo like kinase 1)
- rnf126 (ring finger protein 126)
- klhl15 (kelch like family member 15)
- cgas (cyclic GMP-AMP synthase)
- fignl1 (fidgetin-like 1)
- skp2 (S-phase kinase-associated protein 2, E3 ubiquitin protein ligase)
- LOC101732237
- prmt1 (protein arginine methyltransferase 1)

GO term: regulation of double-strand break repair via homologous recombination
Any process that modulates the frequency, rate or extent of the error-free repair of a double-strand break in DNA in which the broken DNA molecule is repaired using homologous sequences.
Identifier: GO:0010569
Parent terms: is a regulation of DNA recombination; is a regulation of double-strand break repair
Regulates: regulates double-strand break repair via homologous recombination
Child terms with annotated genes: positive regulation of double-strand break repair via homologous recombination (8); negative regulation of double-strand break repair via homologous recombination (12)
